# positive regulation of sphingomyelin catabolic process

Organism: Macaca mulatta
Source: Gene Ontology annotations
Aspect: biological process
Evidence codes: IEA electronic annotation

Any process that activates or increases the frequency, rate or extent of sphingomyelin catabolic process.

Genes annotated directly (2):
- ENPP7 (ectonucleotide pyrophosphatase/phosphodiesterase 7): involved in, IEA
- PRKCD (protein kinase C delta): involved in, IEA

Identifier: GO:2000755
Synonyms: positive regulation of sphingomyelin breakdown; positive regulation of sphingomyelin catabolism; positive regulation of sphingomyelin degradation
Parent terms: is a positive regulation of phospholipid catabolic process; is a regulation of sphingomyelin catabolic process
Regulates: positively regulates sphingomyelin catabolic process
